# PMC10525272__F5

Organism: Homo sapiens
Source: Harmonizome dataset PFOCR Pathway Figure Associations 2024
Set type: pathway
Association: protein-pathway associations extracted from figures in published literature
Measurement: association by literature curation

Canine Somatic Mutations from Whole-Exome Sequencing of B-Cell Lymphomas in Six Canine Breeds—A Preliminary Study (Pathway Figure Optical Character Recognition, )

Genes (8):
CAV3, CAV2, PLN, PI3, BCR, MCU, HRC, TRDN

Study: PMC10525272
Link: https://pfocr.wikipathways.org/figures/PMC10525272__F5.html
